Organism: Drosophila melanogaster
Source: Gene Ontology annotations
Aspect: biological process
Evidence codes: IBA biological aspect of ancestor; IDA direct assay; IMP mutant phenotype

Genes annotated directly (3):
- homer (homer): involved in, IBA
- mGluR (metabotropic Glutamate Receptor): involved in, IMP PMID:15483129; IBA
- stg1 (stargazin-like protein): involved in, IDA PMID:16818877

Further genes annotated to more specific terms (6):
Rab3GAP1, Sol1, Dysb, KaiR1D, Ih, mir-1000

GO term: regulation of synaptic transmission, glutamatergic
Any process that modulates the frequency, rate or extent of glutamatergic synaptic transmission, the process of communication from a neuron to another neuron across a synapse using the neurotransmitter glutamate.
Identifier: GO:0051966
Parent terms: is a modulation of chemical synaptic transmission
Regulates: regulates synaptic transmission, glutamatergic
Child terms with annotated genes: negative regulation of synaptic transmission, glutamatergic (1); positive regulation of synaptic transmission, glutamatergic (4); regulation of glutamate secretion, neurotransmission (5)
